Organism: Homo sapiens
Source: miEAA, GO Annotations indirect mature

microRNAs (6):
- hsa-miR-193b-3p
- hsa-miR-484
- hsa-miR-615-3p
- hsa-miR-1301-3p
- hsa-miR-19a-3p
- hsa-miR-19b-3p

microRNA set: selenocysteine metabolic process (GO:0016259)
